# torsion dystonia 4

Organism: Saccharomyces cerevisiae S288C
Source: Alliance of Genome Resources disease annotations
Evidence codes: IEA electronic annotation

A dystonia that is characterized by progressive laryngeal and cervical dystonia (onset in the second to third decade of life) followed by involvement of other muscles, such as the neck or limbs that has material basis in autosomal dominant inheritance of heterozygous mutation in the tubulin beta 4A class IVa (TUBB4A) gene on chromosome 19p13.

Associated genes (1):
- TUB2 (beta-tubulin): implicated via orthology, IEA based on TUBB4A (Hsa)

Identifier: DOID:0090041
Synonyms: dystonia musculorum deformans 4; DYT4; hereditary whispering dysphonia; torsion dystonia 4, autosomal dominant; torsion dystonia 4, autosomal dominant type
Parent terms: is a autosomal dominant disease; is a Voice Disorders; is a Dystonia Musculorum Deformans
